GO0048754 branching morphogenesis of a tube
Rattus norvegicus, miEAA, miRWalk GO mature

microRNAs (4):
- rno-miR-320-3p
- rno-miR-34a-5p
- rno-miR-1-3p
- rno-miR-206-3p
